Organism: Homo sapiens
Source: miEAA, MNDR precursor

microRNAs (24):
- hsa-let-7b
- hsa-let-7c
- hsa-let-7g
- hsa-mir-10b
- hsa-mir-122
- hsa-mir-1290
- hsa-mir-137
- hsa-mir-141
- hsa-mir-145
- hsa-mir-155
- hsa-mir-182
- hsa-mir-195
- hsa-mir-200c
- hsa-mir-204
- hsa-mir-21
- hsa-mir-210
- hsa-mir-22
- hsa-mir-224
- hsa-mir-335
- hsa-mir-377
- hsa-mir-494
- hsa-mir-506
- hsa-mir-630
- hsa-mir-645

microRNA set: Renal clear cell carcinoma
